Organism: Dictyostelium discoideum
Source: Gene Ontology annotations
Aspect: biological process
Evidence codes: IBA biological aspect of ancestor; IDA direct assay; ISS sequence or structural similarity

Genes annotated directly (1):
- plbA (phospholipase B): involved in, IDA PMID:15193148

Genes annotated directly: acts upstream of or within, ISS (6):
- plbG (phospholipase B-like protein)
- plbB (phospholipase B-like protein)
- plbE (phospholipase B-like protein)
- plbD (phospholipase B-like protein)
- plbC (phospholipase B-like protein)
- plbF (phospholipase B-like protein)

Genes annotated directly: involved in, IBA (4):
- DDB_G0284155 (phospholipase D)
- pldA (phospholipase D1)
- pldB (phospholipase D1)
- pldC (phospholipase D1)

Further genes annotated to more specific terms (8):
- DDB_G0272807 (hypothetical protein)
- DDB_G0273949 (hypothetical protein)
- DDB_G0290085 (hypothetical protein)
- DDB_G0292858 (patatin family protein)
- sgmA (hypothetical protein)
- sgmB (metallophosphoesterase domain-containing protein)
- sgmC (metallophosphoesterase domain-containing protein)
- sgmD (hypothetical protein)

GO term: phospholipid catabolic process
The chemical reactions and pathways resulting in the breakdown of phospholipids, any lipid containing phosphoric acid as a mono- or diester.
Identifier: GO:0009395
Synonyms: phospholipid breakdown; phospholipid catabolism; phospholipid degradation
Parent terms: is a phospholipid metabolic process; is a lipid catabolic process; is a organophosphate catabolic process
Child terms with annotated genes: sphingomyelin catabolic process (4); glycerophospholipid catabolic process (11)
